JDP2 (Jun dimerization protein 2)
Homo sapiens, ChIP-Atlas target genes

Method: ChIP-seq peaks within 1 kb of the transcription start site, averaged over public experiments; at most 1,000 genes are listed

Genes ranked by mean peak score (1000):
SLC7A11, MTRNR2L2, DDIT3, MTRNR2L8, XRCC2, PPP1R15B, GZF1, CRTC1, ZBTB40, SKA1, SPRTN, EXOC8, SF3B1, ATP6V1F, UBE4A, CDK12, ATF3, PDAP1, BUD31, ASNSD1, ASDURF, PREB, CCDC9, SLC35F5, ANGEL1,
PPP1R11, DSN1, EID2B, NAT10, JUND, RGPD2, RGPD1, NOC4L, DDX51, PWP1, WDR4, XRCC5, POFUT2, FAM220A, MED26, ETFDH, C4orf46, TOLLIP, MCOLN1, ALKBH5, TFPT, PRPF31, RPS16, SPECC1L, NFE2L2,
GTF2H3, EIF2B1, DAGLB, POLA2, DHDDS, SUGP2, ARMC6, RPL27, RAB5IF, TAX1BP3, EMC6, ASPSCR1, FBXO48, APLF, ADPGK, RPS29, PIAS4, EIF1, DNAJB6, TNFAIP1, IFT20, COX18, UPF1, ZNF576, PGBD4,
LUC7L2, IRGQ, FMC1-LUC7L2, FMC1, EMC7, MRPL45, SYS1, SYNGR4, RACGAP1, SIRT6, ANKRD24, TTLL12, POLR2J3, FRA10AC1, DYNC2I1, DYNC1H1, TMX1, HERPUD1, PHF12, PDRG1, POLRMT, DAD1, TBL3, RRP1, ACYP2,
TMEM175, MRPL17, GAK, AP2A2, ADI1, DNAJB2, CDK11B, CANT1, SSNA1, RPS3A, ANAPC2, TRMT61B, SCNM1, RPS6KB2, LYSMD1, RANBP3, EID2, ABCF3, SENP3, LAMP1, ARFGAP3, USPL1, MAP2K7, HMGB1, SLC33A1,
PHF23, DLGAP4, BTRC, PRKAB2, PPP1R35, CHD1L, SYCE2, RER1, MORN1, LRWD1, ALKBH4, EHMT1, TRMT2A, RANBP1, FBXW7, SPAST, NOLC1, IMPDH2, SAFB2, SAFB, ACTN4, RALGAPB, PARK7, GBA1, STYX,
PARD6B, OSER1, CDK11A, USP22, ZFAND2B, UQCR11, STK17A, UBE2F, EXOSC9, BCAS2, TARS1, EIF2S2, C1orf74, AP4E1, GPAM, ATXN1L, AP1M1, PAPSS1, COPB2, RPL13A, OSCAR, NDUFA3, TSLIG3A, UBE2K, PGAP2,
NXF1, ZC3H3, UTP11, TIMM44, STRIP1, RTL10, GNB1L, ZNF12, MED4, ERLIN2, ZFYVE27, PSAP, ZNF865, SLC9D1, DCUN1D2, WIPI2, LTN1, CAMK2D, ANAPC10, ABCE1, TFG, VPS4B, SRSF10, NOMO3, NOMO1,
GEMIN2, MYPOP, HNRNPM, CNTROB, CHMP7, CC2D1B, BSG, RABEP1, PYCR1, SRRD, MRPL55, ISCU, HPS4, XPO7, NOMO2, LSS, KANK1, CBX6, CAPZA2, TIGD5, EEF1D, RCBTB2, PPAT, PAICS, MTRNR2L9,
TSSC4, TMX3, SRRM1, PURB, CCDC102B, RTF2, PLEKHH3, CCNT2, ZYG11B, TAF12, PPP1CB, IPO11, ZNHIT1, ZNF84, RBM42, PLOD3, PGAM1, GTSE1, UBA52, RAD23A, NFX1, MST1, CDPF1, SLC38A12, SNRNP70,
RAD21, NAT9, EIF5A, BRAP, ACAD10, TUBD1, STK4, RPS6KB1, RPL5, HNRNPL, SNAP47, JMJD4, MTCH2, UBE4B, LIN37, DAZAP1, STIM2, NAGK, ZNF444, ROCK1, MRPS14, C10orf88, ZNF3, WDR53, MTHFSD,
FBXO45, EGLN2, SF1, NUP133, DYNC1LI1, CCDC86, CASP2, ARMC5, STX6, SENP8, RABIF, NCAPH2, NAPG, MYO9A, LMF2, INTS11, HSPE1-MOB4, HSPE1, HSPD1, CPTP, CHMP4B, ANKRD26, POLR2J2, PITPNB, CFAP410,
ATP5PO, ZC3H15, ZBED4, TMED4, OXSM, NIPA2, NGLY1, MIS18A, IFNAR1, HSP90AA1, EIF2S1, CLUH, ATP6V1D, TMEM116, STX18, SRBD1, HM13, ERP29, STK40, SMIM14, PPP6R1, PLRG1, PLA2G6, GATD3B, GATD3,
TTC3, RAD23B, PIGP, NFXL1, MOK, DIP2A, RAD18, PSMD2, DNAJA3, ZNF106, VDAC3, USP36, ST20-MTHFS, SEC23B, SAE1, PTPN23, KHDRBS1, KDM2A, IBA57, AKAP8, SENP2, ICAM2, GHITM, FXYD2, ERCC5,
CYRIB, XRCC1, TFB2M, SCO2, MKS1, IMMT, CNST, ATP5MJ, ANAPC5, TRNAU1AP, SEC24C, MYL5, LDHA, ATP5ME, INPP5A, GMCL1, CPLANE2, ZNF684, FITM2, CACUL1, TRUB1, TRMT6, TRIM11, THAP12, STX12,
RTN3, RBM7, NSUN6, MRPL54, MCM8, HOXB9, GVQW3, CXorf38, CDAN1, C11orf71, ZNF554, ICMT, HERC4, YTHDF3, TMEM250, VMA12, RNH1, RNF24, RCC1, POLDIP2, GNB2, CARS1, WDR20, SLC35B3, SCLT1,
SBNO1, MINK1, MED13L, FBXO46, C4orf33, ACAD9, ZNHIT2, USP28, TTLL5, RSRP1, MRPL24, FAM32A, ERG28, DCAF1, CMTR1, CKLF-CMTM1, CKLF, BRCA1, WASHC2C, TOR1AIP1, SURF6, RPL8, GTF2I, DHX34, AURKAIP1,
ASF1B, SPAG9, RAB10, MARS1, HEATR5B, GPATCH11, EIF2S3, COX8A, COX5B, LIAT1, BLOC1S5, ATP6V1G1, ARHGAP9, AP2M1, ZZEF1, RMDN3, RAB8A, NELFCD, LAMTOR3, ELL, CYB5D2, TRAPPC3, TRA2B, STK38, PLD3,
PELP1, MRPL10, LRRC46, GID8, FBXL12, ERLIN1, DIDO1, CWC25, ZNG1B, C19orf47, TSN, OCIAD1, ZNF7, ZNF559-ZNF177, ZNF559, ZFPL1, TRIAP1, SLC39A13, SETD4, IRF3, DEDD2, DBI, CDCA5, C2orf76, BCL2L12,
MTG1, EIF2B3, DPP9, SDHB, SAP30BP, RPL23, RECQL5, OPA1, NTPCR, NAPA, KATNIP, GTF3C1, GOT1, GAA, EEF1A1, DNAJB1, CTSD, CLBA1, CHMP2A, TOMM20, STS, SAP30, RPL3, PUDP, POLR2J,
PAPOLA, PAFAH1B1, MRPS23, MED9, BCL6, SSBP1, SDR39U1, RSL24D1, PHF13, PAFAH2, P4HB, NUB1, MRTFA, DDX18, CWF19L2, CASP9, BUB1B, AKIRIN2, TPRG1L, SRSF2, SDHA, RNASEH1, PATL1, MFSD11, DHX8,
CTU1, CCDC127, SLC35H1, SART1, PKNOX1, LIPA, IARS1, FBXW5, CKS2, CISD1, C8G, USP14, RNF139, NUP214, MARS2, HNRNPH1, ODAD1, C7orf25, USP32, TMEM71, SKI, SHLD2, PPP2R2D, PHF20L1, PC,
MVB12A, GPATCH8, GLUD1, TOP6BL, AOPEP, UQCRFS1, SEC14L1, RPL9, MMADHC, LIAS, ILF3, COG3, ZNF696, SIX5, SENP7, SDHD, PRMT2, PIK3C3, NBPF1, EZH1, CNDP2, AIRIM, ALAS1, UXS1, TSC22D1,
RMND1, RIC8A, PTBP1, PCNX3, MRPL44, MIS12, INO80C, DERL2, BET1L, DCPH1, JUN, USP8, TNKS2, TFAM, STAG1, PSTK, PPM1F, POLR2E, HAUS6, EEIG2, ZDHHC5, SSU72, SMPD4, RAN, PTTG1IP,
PPP1R12C, NPAS4, MZT2B, INTS4, IDH3B, ATG7, RAB35, PUF60, PIKFYVE, MGMT, CUL3, CATSPERG, BRMS1, ATP6V1C1, ZNF547, ZNF2, TRAPPC2B, TOPBP1, TF, TBL1X, MAPKAPK5, SMG9, ZNF527, RFXAP, EIF3E,
WDTC1, TRIM37, SLC39A3, RSPH14, NARS1, NAMPT, ITGB1BP1, IRF2BPL, HIF1AN, ELOC, DRAP1, CPSF3, C11orf68, AFTPH, ZBTB14, UCKL1, TBCA, RCE1, GPR108, FXR2, DPF2, COPG1, CBX7, YWHAB, YARS1,
TRIM28, SMG5, S100PBP, POP7, NAF1, KLHL12, INTS7, GMPS, DTL, DONSON, CBX8, ARPC2, ZHX3, UQCC1, TUT1, SLC35A4, SH3GL1, KCTD13, VCF1, EXOSC5, CYCS, CSNK1A1, CKAP2L, C1orf159, MTNAP1,
BCKDHA, APBB3, ZDHHC4, WEE1, WASHC5, TOMM7, THRAP3, SMPD1, RAB18, PRMT5, NSMCE2, HAUS5, DDX42, CCDC47, ATP6V0E2, ARF1, TBC1D10A, SIPA1L1, RPL34, RPL22L1, RIOK3, NUTF2, NDUFC1, NAA15, FEM1A,
EIF4B, CENPT, CDK4, ZNF25, ZFAND2A, UBXN2B, TRAM1, TIMM13, SAYSD1, ODC1, NMT1, DESI2, DENR, DCAKD, BECN1, ATP5MC1, ARF4, ANAPC11, ALYREF, AGO1, TIMM9, SF3A2, SACS, RBM17, PPP4R3B,
POT1, PLEKHJ1, OTUD3, NUP153, NDUFA12, KIAA0586, JOSD1, GRB2, FADD, ESYT2, CREBBP, COG6, CHORDC1, ATP9B, ARHGEF18, ANKRD40, ACTR3, ZNF749, ZC3H10, XPO6, TBC1D17, RFXANK, PDCD6, NUP50, NAPB,
LYRM1, HES4, DNPEP, DCUN1D3, BORCS8, AKT1S1, ZNF33A, UBE2V2, TLE4, TCP1, SMIM26, SLC25A32, RDM1, OXA1L, MRPL18, GON4L, GABPA, SLX9, DCAF13, CCSER2, ATP5PF, ZSWIM6, ZDHHC20, ZCWPW1, ZBTB44,
UBE2Q1, SURF4, AFG2B, SMARCA4, RPS8, PPM1K, ORMDL3, NDEL1, MORF4L1, MEPCE, GATM, ZMPSTE24, VPS8, SERP1, PSMF1, PSMC4, PIK3R1, NPAT, MRPL38, LOC100289561, HASPIN, EIF2A, MTRFR, ATM, ZXDC,
UBE2J2, STOML1, STAU1, SMARCD2, RETSAT, PUSL1, PABPC4, OPA3, OAZ1, NISCH, MSMO1, COQ10B, CCNL1, ACO1, ACAP3, ZNF653, USP16, USO1, TAF10, SMAD5, SLC66A1, SH3YL1, PRPF6, EIF3D, BRF2,
AKR7A2, ACP1, ZFP14, YTHDF1, UTP6, UNC79, TPT1, TCF19, SPTAN1, SPDYE14, SPDYE10, RNF149, P4HA1, MLH1, MKNK2, LIN54, LARS2, INTS3, HEXA, EPM2AIP1, CCHCR1, BTBD7, ZNF207, TOM1, TMEM170B,
TADA2B, SPRYD7, RTCA, RPA2, PARP2, FDXR, DFFB, DDX49, DCLRE1B, CRLF3, COPE, CEP104, CFAP184, AP4B1, WDR18, TMEM222, TMEM141, TAB1, SRPRA, SLC5A3, SIK1B, SIK1, RERE, PSMD3, PPP3R1,
PDXP, PABPC1, NDUFB4, MRPS6, MBD3, LONP1, GTPBP10, GTF3A, GPX4, GPBP1, GOLGA5, COX6A1, CHID1, CATSPERD, ATG5, UTP23, UBAC1, TSEN15, SCFD2, PAF1, HSPH1, DNAJC25-GNG10, DNAJC25, CIPC, ATP5MC2,
ZBTB21, XPO5, SMG6, POLH, NPEPPS, MDM4, ESRRA, CYTH1, BRD2, WIPI1, UBR4, TSPAN7, SQLE, RPS6, RNF168, NUP42, LYRM9, H4C12, EIF3A, EIF2AK1, DYNLL2, DHTKD1, CDKN2AIP, CCNT1, CASTOR2,
CARNMT1, BMPR2, BAX, ATAD3A, ZCCHC4, ZBTB45, WDHD1, TMEM209, SOCS4, RPS15, RBM12, PHF7, NIBAN3, NFAT5, MYCBP, MITD1, LGALS12, QTMAN, FZR1, DCAF8, CYBC1, CPNE1, C12orf75, BAP1, AP2B1,
ABCD3, ZNF770, ZMYND19, VCPKMT, UCP2, TXNL1, TUBG1, SEPSECS, RNF126, RETREG3, PRPF38A, PPFIA3, PMM1, ORC1, NIFK, MAP1LC3B2, ITPKC, IRF2, H4C5, GLYCTK, FAM110A, ENTPD5, DEPDC5, COQ8B, CD2AP,
C19orf73, BBOF1, QTGAL, AKAP11, UBXN4, TDRD7, STK11IP, RHOQ, PIGM, ORC4, NAA16, MTRF1, MGA, MBD5, KIF22, EHD1, CDC27, ATP6V1E2, AQR, AP1S1, AATF, YIPF2, TIMM29, TEPSIN, SIK3
